Organism: Drosophila melanogaster
Source: Gene Ontology annotations
Aspect: molecular function
Evidence codes: IBA biological aspect of ancestor; IDA direct assay; IEA electronic annotation; IMP mutant phenotype; IPI physical interaction; ISM sequence model; ISS sequence or structural similarity

Genes annotated directly (19):
- p24-1 (p24-related-1): enables, ISM PMID:15145531
- Cubn2 (Cubilin 2): enables, IDA PMID:34738617
- bai (baiser): enables, IPI with wg (part of endoplasmic reticulum to Golgi vesicle-mediated transport; has input wg) PMID:26002470; ISM PMID:15145531
- CG9308 (uncharacterized protein): enables, ISM PMID:15145531
- CHOp24 (CHOp24): enables, IPI with wg (part of endoplasmic reticulum to Golgi vesicle-mediated transport; has input wg) PMID:21886182; ISM PMID:15145531
- CG31787 (uncharacterized protein): enables, ISM PMID:15145531
- LpR1: enables, IMP PMID:19557185; IEA
- eca (eclair): enables, ISM PMID:15145531
- Cubn (Cubilin): enables, IDA PMID:34738617; IBA
- or (orange): enables, ISS
- cni (cornichon): enables, IBA
- opm (opossum): enables, ISM PMID:15145531
- cnir (cornichon related): enables, IBA
- loj (logjam): enables, ISM PMID:15145531
- Vps35 (Vacuolar protein sorting 35): enables, IPI with N (has input N; part of endosome to plasma membrane protein transport) PMID:30176986
- Amnionless (amnionless): enables, IDA PMID:34738617; IBA
- Vps26 (Vacuolar protein sorting 26): enables, IPI with N (has input N; part of endosome to plasma membrane protein transport) PMID:30176986
- p24-2 (p24-related-2): enables, ISM PMID:15145531
- CG5445 (uncharacterized protein): enables, IBA

Further genes annotated to more specific terms (21):
yl ptc Snmp2 eater CG31741 CG10345 CG3500 dsb CG2736 crq CG3829 drpr Sr-CI Snmp1 emp CG7227 santa-maria pes CG40006 ninaD LRP1

GO term: cargo receptor activity
Binding specifically to a substance (cargo) to deliver it to a transport vesicle. Cargo receptors span membranes (for instance the plasma membrane or the endoplasmic reticulum membrane), binding simultaneously to cargo molecules and coat adaptors, to efficiently recruit the cargo molecules to nascent vesicles.
Identifier: GO:0038024
Parent terms: is a molecular_function
Child terms with annotated genes: scavenger receptor activity (17); vitellogenin receptor activity (1); lipoprotein particle receptor activity (3); COPII receptor activity (1)
